Organism: Homo sapiens
Source: Harmonizome dataset GO Biological Process Annotations 2023
Set type: biological process
Association: gene-biological process associations from curated gene annotations
Measurement: association by literature curation

Genes (7):
- BBS4 (Bardet-Biedl syndrome 4)
- RORB (RAR related orphan receptor B)
- RP1 (RP1 axonemal microtubule associated)
- RPGRIP1 (RPGR interacting protein 1)
- RPGRIP1L (RPGRIP1 like)
- SOX8 (SRY-box transcription factor 8)
- SOX9 (SRY-box transcription factor 9)

Set: retinal rod cell differentiation
The process in which a relatively unspecialized cell acquires the specialized features of a retinal rod cell. (Gene Ontology, GO_0060221)
Link: http://amigo.geneontology.org/amigo/term/GO_0060221
